Organism: Bos taurus
Source: Gene Ontology annotations
Aspect: biological process
Evidence codes: IEA electronic annotation; ISS sequence or structural similarity

Genes annotated directly (3):
- PRKCE (protein kinase C epsilon): involved in, IEA
- RAB11FIP2 (RAB11 family interacting protein 2): involved in, IEA
- TICAM2 (TIR domain containing adaptor molecule 2): involved in, ISS

GO term: TRAM-dependent toll-like receptor 4 signaling pathway
The series of molecular signals initiated by a ligand binding to a toll-like receptor 4 where the TRAM adaptor mediates transduction of the signal. Toll-like 4 receptors are pattern recognition receptors that bind bacterial lipopolysaccharide (LPS) to initiate an innate immune response.
Identifier: GO:0035669
Synonyms: TRAM-dependent TLR4 signaling pathway; TRAM-dependent toll-like receptor 4 signalling pathway
Parent terms: is a toll-like receptor 4 signaling pathway; is a TRAM-dependent toll-like receptor signaling pathway
